Organism: Homo sapiens
Source: miEAA, NPInter mature

microRNAs (5):
hsa-miR-1207-3p, hsa-miR-1299, hsa-miR-3188, hsa-miR-4261, hsa-miR-875-3p

microRNA set: APOBEC3B
